Organism: Homo sapiens
Source: GenCC gene-disease validity submissions

Genes (4):
- ATP6V0A4 (ATPase H+ transporting V0 subunit a4): supportive (autosomal recessive, Orphanet) PMID:23729491
- ATP6V1B1 (ATPase H+ transporting V1 subunit B1): supportive (autosomal recessive, Orphanet) PMID:23729491
- FOXI1 (forkhead box I1): supportive (autosomal recessive, Orphanet) PMID:29242249; strong (autosomal recessive, PanelApp Australia) PMID:9843211 PMID:12642503
- WDR72 (WD repeat domain 72): supportive (autosomal recessive, Orphanet) PMID:30028003

Disease: autosomal recessive distal renal tubular acidosis
Identifier: MONDO:0018440
